urate metabolic process (GO:0046415)
Homo sapiens, miEAA, GO Annotations indirect mature

microRNAs (130):
- hsa-miR-5692b
- hsa-miR-5588-3p
- hsa-miR-487a-3p
- hsa-miR-4539
- hsa-miR-7704
- hsa-miR-4643
- hsa-miR-1913
- hsa-miR-181a-5p
- hsa-miR-149-5p
- hsa-miR-5002-3p
- hsa-miR-18a-3p
- hsa-miR-4724-5p
- hsa-miR-106b-5p
- hsa-miR-16-2-3p
- hsa-miR-5571-5p
- hsa-miR-4758-3p
- hsa-miR-20a-5p
- hsa-miR-324-3p
- hsa-miR-1260a
- hsa-miR-3189-5p
- hsa-miR-374b-5p
- hsa-let-7d-5p
- hsa-let-7e-5p
- hsa-miR-548a-3p
- hsa-miR-6793-3p
- hsa-let-7g-5p
- hsa-miR-3606-5p
- hsa-miR-466
- hsa-miR-20b-5p
- hsa-miR-374a-5p
- hsa-miR-4798-3p
- hsa-miR-4522
- hsa-miR-548e-3p
- hsa-miR-548v
- hsa-miR-5001-3p
- hsa-miR-328-3p
- hsa-miR-4524a-5p
- hsa-miR-520h
- hsa-miR-26b-5p
- hsa-miR-2114-5p
- hsa-miR-3166
- hsa-miR-5699-5p
- hsa-miR-1260b
- hsa-miR-8052
- hsa-miR-33a-3p
- hsa-miR-5691
- hsa-miR-1-3p
- hsa-miR-876-5p
- hsa-miR-194-5p
- hsa-miR-889-3p
- hsa-miR-5694
- hsa-miR-4789-3p
- hsa-miR-5190
- hsa-miR-4511
- hsa-miR-548az-3p
- hsa-miR-6886-3p
- hsa-miR-7158-3p
- hsa-miR-1224-3p
- hsa-miR-374b-3p
- hsa-miR-153-3p
- hsa-miR-3199
- hsa-miR-340-5p
- hsa-miR-142-3p
- hsa-miR-582-3p
- hsa-miR-17-5p
- hsa-miR-938
- hsa-miR-1264
- hsa-miR-585-5p
- hsa-miR-548b-3p
- hsa-miR-192-5p
- hsa-let-7f-5p
- hsa-miR-539-5p
- hsa-miR-3167
- hsa-miR-378a-5p
- hsa-miR-3156-3p
- hsa-miR-6740-3p
- hsa-miR-4727-5p
- hsa-miR-4446-5p
- hsa-let-7a-5p
- hsa-miR-519c-3p
- hsa-let-7c-5p
- hsa-miR-6890-5p
- hsa-miR-548p
- hsa-miR-195-3p
- hsa-miR-4524b-5p
- hsa-miR-570-3p
- hsa-miR-1288-3p
- hsa-miR-4712-3p
- hsa-miR-4635
- hsa-miR-3121-3p
- hsa-miR-3658
- hsa-miR-365a-5p
- hsa-miR-4780
- hsa-miR-4500
- hsa-miR-335-5p
- hsa-miR-320a-3p
- hsa-miR-497-3p
- hsa-miR-31-3p
- hsa-miR-8069
- hsa-miR-3120-3p
- hsa-miR-1294
- hsa-miR-603
- hsa-miR-188-3p
- hsa-miR-5692c
- hsa-miR-98-5p
- hsa-miR-545-3p
- hsa-miR-202-3p
- hsa-miR-212-3p
- hsa-miR-4458
- hsa-miR-6738-3p
- hsa-miR-548ar-3p
- hsa-miR-369-3p
- hsa-miR-222-3p
- hsa-miR-6805-3p
- hsa-miR-181a-2-3p
- hsa-miR-93-5p
- hsa-miR-4764-5p
- hsa-let-7b-5p
- hsa-miR-4778-3p
- hsa-miR-4276
- hsa-miR-548f-3p
- hsa-miR-4496
- hsa-let-7i-5p
- hsa-miR-519d-3p
- hsa-miR-4307
- hsa-miR-365b-5p
- hsa-miR-615-5p
- hsa-miR-5684
- hsa-miR-10a-5p
- hsa-miR-8485
